Gene set: TG(15:0/16:0/20:2(11Z,14Z))[iso6]
Species: Homo sapiens
Database: Harmonizome dataset HMDB Metabolites of Enzymes
Link: http://www.hmdb.ca/metabolites/HMDB11700
Set type: metabolite
Association: protein-metabolite associations by manual literature curation
Measurement: association by literature curation

Genes (26):
- PNPLA2 (patatin like domain 2, triacylglycerol lipase)
- GPAT3 (glycerol-3-phosphate acyltransferase 3)
- PNLIP (pancreatic lipase)
- DGAT1 (diacylglycerol O-acyltransferase 1)
- MOGAT1 (monoacylglycerol O-acyltransferase 1)
- MTTP (microsomal triglyceride transfer protein)
- DGAT2 (diacylglycerol O-acyltransferase 2)
- MGLL (monoglyceride lipase)
- PNPLA3 (patatin like domain 3, 1-acylglycerol-3-phosphate O-acyltransferase)
- PNPLA4 (patatin like domain 4, phospholipase and triacylglycerol lipase)
- PLIN4 (perilipin 4)
- LIPG (lipase G, endothelial type)
- PNLIPRP3 (pancreatic lipase related protein 3)
- CES1 (carboxylesterase 1)
- LIPC (lipase C, hepatic type)
- P4HB (prolyl 4-hydroxylase subunit beta)
- CEL (carboxyl ester lipase)
- LPL (lipoprotein lipase)
- LIPF (lipase F, gastric type)
- PNLIPRP1 (pancreatic lipase related protein 1)
- PLB1 (phospholipase B1)
- MOGAT3 (monoacylglycerol O-acyltransferase 3)
- LIPE (lipase E, hormone sensitive type)
- APOC2 (apolipoprotein C2)
- PNLIPRP2 (pancreatic lipase related protein 2 (gene/pseudogene))
- MOGAT2 (monoacylglycerol O-acyltransferase 2)
